Organism: Homo sapiens
Source: DisGeNET, all sources
Class: Disease or Syndrome

Score 0.1 to 0.3 (1):
GPC3

Score below 0.1, mostly text-mined (35):
IGF2 PIK3CA PDGFRB DNMT3A NSD1 CDKN1C EZH2 NFIX SETD2 H19-ICR EML1 GPC4 FGFR3 GPC5 H1-4 HTC2 NF1 NPPC NPR2 PIK3CB PIK3CD PIK3CG PTEN TCF20 TIMP1
EED FIBP KCNQ1OT1 DICER1 KMT5B NSD3 RNF125 CHD8 RNF135 RSS

Disease: Overgrowth Syndrome
UMLS: C2986703
